SOX21 human tf ARCHS4 coexpression
Homo sapiens, Enrichr library ARCHS4 TFs Coexp

Set type: genes whose expression correlates most with the named gene across public RNA-seq samples
Resource: http://amp.pharm.mssm.edu/archs4

Genes (299):
ABI2, AC006042.8, AC009413.2, AC025335.1, ACVR2B, ADGRL2, ADGRV1, AFDN, AL590762.11, ALDH7A1, ANP32BP1, APBB2, APELA, APPL2, ATF4P4, ATP1B2, AUTS2, BOC, BUB1B-PAK6, C9orf50, CACHD1, CACNG7, CADM4, CASK, CCDC152,
CDH2, CDK5R1, CELSR2, CENPV, CHD7, CKAP2L, CKS2, CLDN22, CNTFR, COL26A1, COL4A6, COX7C, CRB2, CRISPLD1, CSMD3, CSPG5, CTD-3105H18.14, CTNND2, DAQB-143M3.10, DCLK2, DDR1, DHFR, DNALI1, DPYSL4, DTX4,
DUS2, DYNC1I2P1, EBF4, EFS, EMC3-AS1, EMX1, EN2, EPB41L5, EPHB2, EXD3, EYA2, FABP5P11, FABP7, FAM162A, FAM181A, FAM181B, FAT3, FEZF1, FGF11, FGFBP3, FGFR1, FGFR2, FJX1, FOXB1, FOXH1,
FZD2, FZD3, FZD7, FZD8, G2E3, GAREM2, GOLGA2P2Y, GPR173, GPSM1, GREB1L, GTF2IP1, GTSE1, GUCY2F, H4C3, HAUS6P3, HES1, HES5, HESX1, HIP1, HJURP, HMGA2, HNRNPD, HSP90AA2P, ID4, IGDCC3,
IGF2BP2, ILDR2, IRX1, IRX2, ITGA6, JAM2, KCNK10, KDM5B, KHDRBS1, KIAA0408, KIAA1958, KIF21A, KLHDC8A, KNOP1, LAMTOR5, LLGL1, LMX1A, LPAR2, LRIG1, LRRC37A5P, LRRC66, LRRC75B, LRRC9, LRRN1, MAGED4,
MAGI1, MAP2K6, MAP9, MARCKSL1, MED19, MEGF10, MID1, MND1, MNS1, MPDZ, MRPS26, MSANTD3-TMEFF1, MSI2, MSX1, MYEF2, MYH10, NBEAL1, NBR2, NCAN, NDN, NDUFA12, NDUFA2, NDUFB5, NES, NKAIN4,
NLGN2, NOX1, NPAS3, NR1I3, NR2F1, NRG1, NSMCE3, NTN1, NTRK2, NUCKS1, NXN, NYAP1, OTX1, OTX2, P3H4, PAICSP4, PANK1, PANO1, PATZ1, PCDH19, PCDHB13, PCLAF, PDILT, PEA15, PFDN5,
PHF6, PIMREG, PLEKHG4B, POT1, POU3F1, POU3F2, POU3F3, POU3F4, PPT2-EGFL8, PSIP1, PSRC1, PTCH1, PTMA, PTN, PWWP2A, PYGO1, QKI, QSER1, RAD9A, RBFOX2, RBIS, RCOR2, RFX3, RFX4, RGMA,
RHBDL3, RMI2, RND2, RO60, RP11-12A20.4, RP11-182J1.14, RP11-39E3.4, RP11-603J24.7, RP11-791G16.2, RP5-877J2.1, RPL11, RPL12P2, RPL13A, RPL14P1, RPL17, RPL31, RPL34, RPL35A, RPL36A, RPL37, RPL37A, RPL41, RPL7, RPL9, RPLP1,
RPS14, RPS19, RPS20, RPS27, RPS27P25, RPS28, RUMY2, SALL1, SALL2, SALL3, SBK1, SDK2, SEC63P1, SELENOW, SEM1, SEMA5B, SETBP1, SFRP2, SINHCAF, SKIDA1, SLIT1, SMOC1, SNRPGP14, SOX1, SOX2,
SOX9, SP8, SPPL3, SRGAP3, SRR, SSBP3, STON1, SYT6, TCF12, TCF7L1, TCF7L2, TEAD2, TIMM44, TLE1, TMA7, TMC1, TMEM231, TMEM252, TMEM256, TMEM258, TMEM9, TMSB15A, TMSB15B, TOGARAM1, TOP2A,
TOX3, TPBG, TRIM24, TSPAN11, TSPAN18, TSPAN6, TTYH1, TYRO3, UBL5, VANGL2, WASF3, WASH4P, WDR54, WSCD1, XXBAC-BCX105D18.9, YPEL1, ZEB1, ZFTA, ZKSCAN3, ZNF219, ZNF283, ZNF462, ZNF532, ZNRF3
